Organism: Rattus norvegicus
Source: Alliance of Genome Resources disease annotations
Evidence codes: IEA electronic annotation

Associated genes (1):
- Ap4e1 (adaptor related protein complex 4 subunit epsilon 1): implicated via orthology, IEA based on AP4E1 (Hsa)

Disease: hereditary spastic paraplegia 51
A hereditary spastic paraplegia that has material basis in mutation in the AP4E1 gene on chromosome 15q21.
Identifier: DOID:0110803
Synonyms: autosomal dominant spastic paraplegia 51; CPSQ4; spastic quadriplegic cerebral palsy 4; SPG51
Parent terms: is a autosomal recessive disease; is a spastic quadriplegic cerebral palsy; is a hereditary spastic paraplegia
